# negative regulation of vulval development (GO:0040027)

Organism: Caenorhabditis elegans
Source: WormEnrichr library GO Biological Process GeneRIF
Set type: genes linked to the term through PubMed papers that mention both

Genes (18):
fbf-1, egl-17, hpl-2, sel-2, met-1, met-2, puf-8, fbf-2, arf-5, unc-101, sem-4, agef-1, let-23, cdt-2, lin-13, lin-12, lin-1, cdc-42
